IALM
Homo sapiens, Harmonizome dataset CCLE Cell Line Gene Expression Profiles

A immortal human cell line cell that has the characteristics: Japanese lung large cell carcinoma (Cell Line Ontology, CLO_0050075)

Set type: cell line
Association: gene-cell line associations by differential expression of gene across cell lines
Measurement: gene expression by microarray

High expression (345):
ATP8B3, NKX2-1-AS1, KRTAP4-7, NRK, FAM90A1, ITFG2, LHFPL1, SYNE1, COPS7A, ERC1, LOC100507443, FBXO33, TPI1, RAD52, WFDC10B, GNGT2, PCDHGA1, WFDC3, PCDHA3, LRP6, C2CD5, CRACR2A, DDX47, FLJ32255, PCDHGA10,
LOC100507065, IPO8, PLEC, PCDHB18P, LTBR, EMG1, CREBL2, KRTAP4-8, LOC100499194, PALS1, IFFO1, TEAD4, WNK1, HAPLN4, ZNF384, ZNF667, KCNQ3, PRNT, PCDHGB5, HTR7P1, NECAP2, B4GALT7, ZNF677, ADIPOR2, TULP3,
LOX, NKX2-1, GOLGA3, FERRY3, FAM216A, YIPF3, ELK3, MAN2A1, COG1, NECAP1, RPE65, PCDHB8, IRGM, DST, PCDHB13, ZNF582, IDO2, PIK3C3, KDM5A, KRTAP4-9, MRPL51, LOC100129034, PEX5, CAPZA3, RGS10,
RUNDC1, ZNF470, SZRD1, ZNF880, PDC, B4GALNT3, CTNNA1, MBOAT2, KRTAP4-1, CATSPERD, FBXO42, ERGIC2, LOC100049716, ATXN2, LOC728485, GPR101, PLA2G4C, ING4, NECTIN2, TMEM156, SFTA3, RP1, DOCK9, CUL4B, STPG3,
HSP90AB1, OR6B1, MIPOL1, AFF4, DNTTIP1, PLCZ1, GOLT1B, CMAS, LOC100129361, ZNF879, SLC28A2, ENO2, AK4, LOC100506530, EXOC7, TAF7, LY6K, TNFRSF1A, CILK1, SNX6, PTK2, ZSCAN18, RWDD2A, MED20, LDHB,
AACSP1, LOC151760, DCAF12L2, ARHGAP20, IFNA1, GCNA, LRRC4B, RNF113A, LOC152225, ZNF781, PGM1, PCDHGA11, PCDHB5, SOX3, LOC100130111, GPATCH2L, ADAM2, ZNF649, FKRP, PLEKHM2, ACP6, SPANXA2-OT1, NBR1, NPBWR2, CHRNB1,
HYAL6P, SIX4, P4HA1, ZNF560, AADACL2, GPR37, M6PR, MTCH1, RNF214, ALDOA, MLF2, LOC100268168, ZNF527, TIGD5, MAPKAP1, PDGFRL, FAM234B, MYO16, VTI1B, NAGS, YBX3, BTBD9, TTLL11, NOSIP, KLRC3,
KCNQ5, RECQL, ECD, BCKDK, KRTAP9-9, PCDHB15, MPI, CAVIN2, VSIG1, PRMT2, LOC100130992, SPRED2, EAPP, ZNF569, ZNF542P, SUSD5, FBXL13, IPO5, LOC286370, C1orf50, ZNF229, BLID, SFTA1P, INTS13, ZNF268,
MEA1, TRHDE, KCNMA1, KCNF1, MYBPH, TMEM216, EFL1, HPRT1, LRRC3B, TBC1D9B, SPIC, ZMAT2, RNF169, IDS, LRRC41, ZNF891, CLDN12, FTCD, ACTL9, SURF6, LOC648987, PRKCA, DUSP14, DNAJB6, DDX41,
DNM1L, PACS1, CDC5L, PBX3, RAB3B, ABCC9, TAS2R9, TDRD9, CHRNA1, RXRB, KRTAP2-2, ADAM7, PHKA1-AS1, ZNF160, COMMD5, CFL2, AP2B1, LOC100631378, DENND5B, PLEKHA5, PARD6B, EXOC2, ERCC2, NOP2, MRPL14,
SMAD1, SPAG4, CYP17A1, MARCHF4, PCDHB17P, ZFP28, CCDC77, MTMR1, BRMS1L, DPP9, RLF, MYSM1, PSMD5, PCDHA6, S100G, ZNF26, AEBP2, KISS1, PLAC1, GPR32, SRP54, SLC26A11, AP4S1, TNFSF15, DNAJC16,
TMEM203, PSMD10, GRIK5, GOLGA8A, ZSWIM1, GALNT10, ZNF605, ARLN, ZNF300P1, BRD8, ZNF354C, CAPRIN2, LOC100505776, CACNA2D4, PRORP, MBIP, TACC1, MOB3C, NEXN-AS1, IGDCC4, TEX36, DEAF1, PEX19, EYS, HBEGF,
SLAMF9, BNIP3, RGS17, MED21, YARS2, RNF220, PSMA6, ZNF626, ZNF502, ZNF140, TM2D2, NPEPPS, NDUFA9, BDNF-AS, ZNF391, DNAH8, MIR210HG, VENTX, TMEM25, MEPE, RCN3, DNAJC5, ANKRD13C, STRAP, TRIM39,
EPHA4, SFTPB, FGFR1OP2, HEATR6, ZNF208, LOC100505715, NUBPL, ANKLE2, ALDOC, XCR1, APOC3, GRAMD2B, DIABLO, MAP4K5, ZNF610, LOC100507351, ZNF696, ACO1, PFKFB4, SRBD1

Low expression (337):
TIPRL, TIGD4, MCHR2, PWRN2, KLHL10, PLCXD2, MEFV, SH3BGR, SPMIP8, ACRBP, LOC81691, TREML4, CBX7, LOC100288637, CA14, ATP2A1, RETN, NIF3L1, GRIK4, CD48, PJA1, GRIP2, DET1, KCNH3, LYRM1,
OR3A3, FGD2, HCK, MYO1A, NFKBIB, EMX1, XPNPEP3, PSPC1, TMEM163, PTK2B, NR1H3, ADGRF2P, DUSP12, C2CD4B, BPIFA3, ALDH9A1, FCN2, GK, KLHDC10, PARPBP, ACTL6A, WSCD1, TRIM42, MEDAG, PGC,
NDUFB3, WWOX, SCYL3, PRKRA, ACBD6, TMEM187, LDB2, CTRB2, HMGCS2, GRM2, MAIP1, SAXO5, KCTD18, SH2D1A, TMSB4Y, LOC339807, TMEM218, MAP4K1, COMT, ABLIM2, MMP7, SMTNL1, KRCC1, SGSM1, POM121L9P,
CD300LB, WDR53, MARS1, CCT6B, APOA5, CACNB3, TADA1, SPATA46, FIRRM, GSTZ1, TMPRSS5, CIMAP1A, ADPRHL1, TDRD3, IER5L, ENTPD2, KLK2, WFDC2, GALNT16, ADGRG3, FMO2, CARTPT, SPAG8, ECH1, IDH2,
STRN, NUP42, SPACA4, CDKN2A-AS1, TG, CD177, AMHR2, ZNF503, PMCHL1, IQCK, GNG3, LINC00308, CAMKV, REG1A, LOC100507291, LOC100506498, SMIM11, MTRES1, ZAP70, CENPN, STK11IP, SPMIP5, MDFI, DICER1-AS1, CATSPER1,
SIGLEC5, PFKFB1, GUSBP11, MSX2, CHRM2, LOC100289495, DGCR5, TSN, LOC100507468, COL14A1, KIR3DL1, BTG2, DNAAF6, PIANP, MBD2, PLA2G2A, PIGQ, SCG2, ADHFE1, AMPH, APOBEC2, YJU2B, BHMT2, NPW, PIGX,
SLAMF7, KCNC4, IL13, DRAM2, CDKL3, LORICRIN, LOC100505835, VSTM2L, PLXNB1, PTPRCAP, GDF9, CAMK2B, FAM110A, ERI2, CABP5, ANKRD24, LOC285000, RGN, TRAK2, HYCC2, NTN5, FZD10, IRX2, LOC283887, SPATC1,
FABP4, CYP2B7P, TSSK4, LRRC52, PTPRN, CCR3, LOC100133461, MYH11, ZNF76, GARIN4, HCG26, YWHAH-AS1, C6orf52, RTP3, POU2F1, TMEM18, PPP1R15B, FOXF1, CDYL2, ROBO3, METTL18, MMEL1, LINC02878, OXER1, CDK18,
IFT122, NUDT6, TESPA1, ADAM21, ERCC6L2-AS1, PSD2, C8B, ADCK1, OR52A1, PRR5, CALML4, STARD5, CEMIP, ARG1, ACAT2, SIGLECL1, PSG11, GARIN1B, ATP1A1-AS1, KRT81, CDH23, PLK5, C2orf69, PADI1, EWSAT1,
UCK2, CCDC13, LRFN1, LINGO3, VRTN, SPRY3, ELN, CFAP58, FBXW9, TFAP4, CASC15, CAMP, FSIP2, LOC100506679, TGM7, GAL3ST4, PDIK1L, GIMAP7, HAPLN2, CAMKMT, TMCO1, LAMP5, IPO9, TRIM17, HBM,
FHDC1, INSL3, CLN5, S100A1, HINT2, RAB12, EDDM3B, ARHGEF38, GPRC5D, RAB36, SARM1, RHEX, TFEB, LINC00467, MORN3, DMRT3, SUMF1, ODF4, AKAP6, CCDC57, PLIN1, GTPBP6, LOC100130100, TTN, ZFP36L2,
PP12719, KRTAP8-1, CYMP, HMGB1, PALM2AKAP2, FAM76A, EMID1, SOD2, SOCS1, HSD17B2, CCDC3, BTNL8, GNAO1, LOC339568, CST3, ADIG, ITGA11, ADGRB1, PTH2, RTBDN, LOC100270804, MGC27382, TIMD4, DNAJC27-AS1, IL2RG,
CIRBP-AS1, PROK2, AK3, SHE, SFT2D2, PRDM12, PM20D1, TRIM40, SLFNL1, CDK20, CALCR, H4C13, ZMYND10, H4C1, SLAMF1, NUF2, RBM26, HYAL1, IL36G, TYW5, KRT9, SPATA3, ART5, LOC100506790, ELP4,
DOT1L, KRT12, PIK3C2B, LZTS1, CNNM1, OR12D2, LOC100507311, COL17A1, GNRH2, LOC284600, NEU2, C3orf36
